PIK3R1 (Homo sapiens): relations recorded in curated interaction databases

PIK3R1 interacts with A2M (IntAct) [PMID 32814053]; AATF (IntAct) [PMID 32814053]; ABCG5 (IntAct) [PMID 17474147]; ABI1 (IntAct/BioGRID) [PMID 20598684]; ABL1 (BIND/IntAct/BioGRID/HPRD) [PMID 1383690, 8294442, 8781408, 16135792, 16219545, 17474147 and 1 more]; ABL2 (IntAct) [PMID 17474147]; ACADM (BioGRID) [PMID 35831314]; ACO2 (BioGRID) [PMID 26839216]; ACTA1 (BioGRID) [PMID 23353701]; ADAM12 (IntAct/BioGRID/HPRD) [PMID 11313349, 25825872]; ADAM15 (IntAct) [PMID 25825872]; ADAM19 (IntAct) [PMID 25825872]; ADAMTS2 (BioGRID) [PMID 18624398]; AGAP2 (BioGRID/HPRD) [PMID 11136977]; AHSA1 (BioGRID) [PMID 26839216]; AIRE (IntAct) [PMID 17474147]; AKAP6 (IntAct) [PMID 17474147]; AKT1 (BioGRID/HPRD) [PMID 10527852, 16507111, 16799564, 19117013, 28205554]; ALK (IntAct/BioGRID) [PMID 16135792, 35384245]; ALOX5 (BioGRID) [PMID 21200133]; ALYREF (BioGRID) [PMID 26839216]; ANK3 (HPRD) [PMID 16377635]; APBB3 (IntAct) [PMID 32814053]; APOL5 (IntAct) [PMID 17474147]; APP (IntAct) [PMID 32814053].
PIK3R1 interacts with APPL1 (IntAct/BioGRID) [PMID 12621049, 25814554]; AR (IntAct/BioGRID) [PMID 12933816, 14668339, 24728074]; ARAF (IntAct/BioGRID/HPRD) [PMID 10967104, 11812000]; ARF6 (BioGRID) [PMID 34079125]; ARHGAP1 (BioGRID) [PMID 8253717]; ARHGAP17 (BioGRID/HPRD) [PMID 11431473]; ARHGAP32 (BioGRID/HPRD) [PMID 12454018]; ARHGEF10 (IntAct/BioGRID) [PMID 32203420]; ARHGEF11 (IntAct) [PMID 17474147]; ARID2 (BioGRID) [PMID 24657164]; ASAP1 (IntAct) [PMID 17474147]; ASAP2 (IntAct) [PMID 17474147]; ATAD3A (BioGRID) [PMID 26839216]; AXL (BIND/IntAct/BioGRID) [PMID 9178760, 12470648, 18346204, 35384245]; BCAR1 (BioGRID/HPRD) [PMID 10799562, 11071869, 35831314]; BCR (BioGRID) [PMID 8781408, 18346204]; BICRA (IntAct) [PMID 17474147]; BLK (IntAct/BioGRID) [PMID 32296183]; BLNK (HPRD) [PMID 11071869]; BRCA1 (IntAct/BioGRID) [PMID 16135792, 17474147, 25091198]; BRD4 (IntAct) [PMID 17474147]; BRD7 (BioGRID) [PMID 24657164, 30940648]; BRPF3 (IntAct) [PMID 17474147]; C11orf52 (BioGRID) [PMID 34079125]; CAMK2A (IntAct) [PMID 32814053].
PIK3R1 interacts with CAPRIN1 (BioGRID) [PMID 26839216]; CASP1 (IntAct) [PMID 32814053]; CASP7 (IntAct) [PMID 32814053]; CAST (IntAct) [PMID 17474147]; CAV1 (BioGRID) [PMID 34079125]; CBL (IntAct/DIP/BioGRID/HPRD) [PMID 7499208, 7544353, 7642581, 7791764, 8612729, 8621719 and 52 more]; CBLB (BioGRID/HPRD) [PMID 9614102, 10022120, 10086340, 11526404, 19190244]; CBX3 (IntAct/BioGRID) [PMID 32203420]; CCDC6 (BioGRID) [PMID 10995764, 32062451]; CCL14 (IntAct/BioGRID) [PMID 21988832]; CCND1 (IntAct) [PMID 34591642]; CD19 (IntAct/BioGRID/HPRD) [PMID 7528218, 7684160, 7690834, 15187135]; CD22 (IntAct/HPRD) [PMID 8647200]; CD244 (BioGRID) [PMID 26186194]; CD247 (BioGRID) [PMID 8647168, 11526404]; CD28 (IntAct/BioGRID/HPRD) [PMID 7509360, 7568038, 7584133, 7807015, 7957566, 8146197 and 13 more]; CD2AP (HPRD) [PMID 10339567]; CD3D (BioGRID) [PMID 8647168]; CD3E (BioGRID) [PMID 9312149, 19190244]; CD3G (BioGRID) [PMID 8647168]; CD4 (HPRD) [PMID 8246987]; CD40 (BioGRID/HPRD) [PMID 12637493, 21200133]; CD5 (IntAct/HPRD) [PMID 9079809]; CD7 (IntAct/BioGRID/HPRD) [PMID 8918688, 12594831, 33961781]; CDC27 (IntAct) [PMID 17474147].
PIK3R1 interacts with CDC42 (IntAct/BioGRID/HPRD) [PMID 7629060, 8034624, 9381982, 25284480, 31871319]; CDH2 (HPRD) [PMID 15192701]; CDK1 (IntAct) [PMID 32814053]; CFTR (IntAct) [PMID 36012204]; CHAF1A (IntAct/BioGRID) [PMID 17474147, 26496610]; CHRNA7 (HPRD) [PMID 11278378]; CIP2A (BioGRID) [PMID 34145035]; CKAP4 (BioGRID) [PMID 27322059]; CKAP5 (IntAct) [PMID 17474147]; CLHC1 (BioGRID) [PMID 26839216]; CLNK (IntAct/BioGRID) [PMID 25814554]; CLTA (BioGRID) [PMID 32203420]; CMIP (IntAct/BioGRID) [PMID 20018188]; CMKLR2 (IntAct) [PMID 31585087]; COPA (BioGRID) [PMID 26839216]; COX5A (IntAct) [PMID 32814053]; CRK (IntAct/BioGRID/HPRD) [PMID 10962563, 11071869, 11418612, 12878163, 19380743, 25241761 and 1 more]; CRKL (IntAct/BioGRID/HPRD) [PMID 9092574, 9461587, 11418612, 16135792, 16982329, 23397142 and 1 more]; CSDC2 (IntAct) [PMID 17474147]; CSDE1 (IntAct) [PMID 17474147]; CSF1R (BIND/IntAct/BioGRID/HPRD) [PMID 8947469, 10025673, 15735664, 25241761, 35384245]; CSF2RA (IntAct/BioGRID/HPRD) [PMID 12538575, 17474147]; CSF2RB (IntAct) [PMID 16437163]; CSNK2A1 (BioGRID) [PMID 31635307]; CTLA4 (IntAct/HPRD) [PMID 7807015, 9398332, 9813138].
PIK3R1 interacts with CTNNB1 (IntAct/BioGRID/HPRD) [PMID 10477752, 11716761, 25241761]; CUL3 (IntAct/BioGRID) [PMID 21145461, 27708159, 35563538]; CXADR (BioGRID) [PMID 34079125]; CXCL2 (BioGRID) [PMID 18624398]; CYP4A11 (BioGRID) [PMID 18624398]; DAB2 (IntAct) [PMID 17474147]; DAB2IP (BioGRID) [PMID 19903888]; DAG1 (IntAct) [PMID 17474147]; DARS1 (IntAct) [PMID 17474147]; DBH (IntAct) [PMID 32814053]; DDR1 (IntAct/BioGRID) [PMID 22057045, 35384245]; DEFA5 (IntAct/BioGRID) [PMID 28514442, 33961781]; DISC1 (IntAct) [PMID 31413325]; DLG1 (IntAct/DIP) [PMID 25253337]; DLGAP1 (IntAct) [PMID 17474147]; DLGAP2 (IntAct) [PMID 17474147]; DLGAP3 (IntAct) [PMID 17474147]; DLGAP4 (IntAct) [PMID 17474147]; DLX2 (IntAct/BioGRID) [PMID 21988832]; DLX4 (IntAct) [PMID 17474147]; DNAJB5 (BioGRID) [PMID 33957083]; DNM1 (HPRD) [PMID 11341978]; DNM2 (BIND/IntAct/BioGRID) [PMID 15696170, 21996738, 32814053]; DOCK3 (IntAct) [PMID 17474147]; DOK1 (BioGRID) [PMID 11071635, 22974441].
PIK3R1 interacts with DPP4 (BioGRID) [PMID 34709727]; DPP7 (BioGRID) [PMID 35831314]; DTNBP1 (IntAct) [PMID 17474147]; DUSP15 (IntAct) [PMID 17474147]; EBAG9 (BioGRID) [PMID 34079125]; ECT2 (IntAct) [PMID 17474147]; EEF1D (IntAct) [PMID 20195357]; EFNB2 (BioGRID) [PMID 26186194]; EFS (IntAct) [PMID 17474147]; EGF (BioGRID) [PMID 1372091]; EGFR (BIND/IntAct/BioGRID/HPRD) [PMID 1372092, 7499252, 7531698, 7797556, 8662998, 16230374 and 9 more]; ELK3 (IntAct) [PMID 17474147, 25416956]; ENKUR (BioGRID) [PMID 15385169]; EP300 (IntAct/BioGRID) [PMID 21057544]; EPHA1 (IntAct/BioGRID) [PMID 31413325, 35384245]; EPHA2 (IntAct/BioGRID) [PMID 7982920, 35384245]; EPHA3 (IntAct/BioGRID) [PMID 35384245]; EPHA4 (IntAct/BioGRID) [PMID 31413325, 35384245]; EPHA5 (IntAct/BioGRID) [PMID 35384245]; EPHA7 (IntAct/BioGRID) [PMID 35384245]; EPHA8 (IntAct/BioGRID) [PMID 35384245]; EPHB2 (IntAct/BioGRID) [PMID 35384245]; EPHB6 (IntAct/BioGRID) [PMID 35384245]; EPN1 (BioGRID) [PMID 24113870]; EPOR (BioGRID) [PMID 7559499, 9162069, 12506011, 15644415, 24113870].
PIK3R1 interacts with EPX (IntAct) [PMID 17474147]; ERAS (HPRD) [PMID 12774123]; ERBB2 (IntAct/BioGRID) [PMID 7531698, 9756944, 11331299, 12896906, 15579904, 16273093 and 4 more]; ERBB3 (IntAct/DIP/BioGRID/HPRD) [PMID 9130710, 9756944, 10383151, 10572067, 11389077, 11546794 and 12 more]; ERBB4 (BioGRID) [PMID 22973453]; ESR1 (IntAct/DIP/BioGRID/HPRD) [PMID 11029009, 11689445, 17043237, 23065768]; ETFA (BioGRID) [PMID 26839216]; EXTL3 (IntAct) [PMID 17474147]; EZR (IntAct/BioGRID/HPRD) [PMID 10377409]; FANCA (IntAct) [PMID 17474147]; FAS (BioGRID) [PMID 18328427]; FASLG (IntAct/BioGRID/HPRD) [PMID 11741599, 19807924, 25241761]; FBXL2 (BioGRID) [PMID 23604317]; FCGR2A (BioGRID/HPRD) [PMID 8631888, 9268059]; FER (IntAct/BioGRID) [PMID 25814554]; FES (BioGRID/HPRD) [PMID 8916957, 8954948]; FGD2 (BioGRID) [PMID 32203420]; FGFR1 (IntAct/BioGRID/HPRD) [PMID 8321198, 15117958, 18412956, 25241761, 35384245]; FGFR2 (IntAct/BioGRID) [PMID 18374639, 35384245]; FGFR3 (IntAct/BioGRID) [PMID 35384245]; FGFR4 (IntAct/BioGRID) [PMID 35384245]; FLACC1 (IntAct) [PMID 17474147]; FLNA (IntAct) [PMID 17474147]; FLNB (IntAct) [PMID 17474147]; FLNC (IntAct) [PMID 17474147].
PIK3R1 interacts with FLOT1 (BioGRID) [PMID 34079125]; FLRT1 (IntAct/BioGRID) [PMID 28514442, 33961781]; FLT1 (BIND/IntAct/BioGRID) [PMID 7657594, 20805333, 23397142]; FLT3 (IntAct/BioGRID) [PMID 16982329]; FLT4 (IntAct/BioGRID) [PMID 35384245]; FOS (IntAct) [PMID 32814053]; FOXH1 (IntAct) [PMID 17474147]; FTSJ1 (IntAct/BioGRID) [PMID 32203420]; FYB1 (IntAct) [PMID 22074159]; FYN (BIND/IntAct/BioGRID/HPRD) [PMID 1652056, 7515100, 7520528, 8294442, 8394019, 8805554 and 3 more]; G3BP2 (BioGRID) [PMID 26839216]; GAB1 (IntAct/BioGRID/HPRD) [PMID 8596638, 9632795, 9658397, 9804835, 9891995, 10978177 and 7 more]; GAB2 (IntAct/BioGRID) [PMID 9660791, 9885561, 9973481, 10068651, 10849428, 10871282 and 13 more]; GAB3 (HPRD) [PMID 11739737]; GABBR1 (IntAct) [PMID 17474147]; GABRA3 (IntAct) [PMID 17474147]; GAPDH (BioGRID) [PMID 26839216]; GDAP1 (IntAct) [PMID 32814053]; GFAP (IntAct) [PMID 32814053]; GHR (IntAct) [PMID 17474147]; GJA1 (BioGRID) [PMID 34079125]; GNAQ (BioGRID) [PMID 12704201]; GNB1 (BioGRID) [PMID 19117013]; GP1BA (BioGRID) [PMID 10887121, 12393736, 18299448]; GRB10 (IntAct/BioGRID) [PMID 12783867, 23246379].
PIK3R1 interacts with GRB2 (BIND/IntAct/BioGRID/HPRD) [PMID 7544353, 7642581, 7737969, 7759531, 7791764, 8621719 and 16 more]; GRP (IntAct) [PMID 1380456, 10660596]; GSPT1 (IntAct/BioGRID) [PMID 21988832]; GTF2H1 (HPRD) [PMID 10467411]; HAVCR2 (IntAct/BioGRID) [PMID 26492563, 28514442, 33961781]; HAX1 (BioGRID) [PMID 32877691]; HCK (IntAct/HPRD) [PMID 12029088]; HCST (BioGRID) [PMID 10426994]; HDAC3 (BioGRID) [PMID 22027828]; HGS (HPRD) [PMID 10970851]; HNRNPK (BIND) [PMID 8810341]; HOXA1 (IntAct/BioGRID) [PMID 21988832]; HRAS (IntAct/BioGRID/HPRD) [PMID 9150145, 10212255, 11313862, 15021914, 17540175, 20080631 and 2 more]; HSCB (IntAct/BioGRID) [PMID 28380382]; HSPA8 (IntAct/BioGRID) [PMID 29568061]; HTT (IntAct/BioGRID) [PMID 17500595, 23275563, 32814053]; ICOS (IntAct/BioGRID) [PMID 16217039, 18641334, 21188463, 27135603]; ID4 (IntAct) [PMID 17474147]; IFNAR1 (BioGRID/HPRD) [PMID 10542297]; IGF1R (IntAct/DIP/BioGRID/HPRD) [PMID 7589433, 7642582, 8603569, 8697095, 25241761, 35384245]; IKZF3 (IntAct/BioGRID) [PMID 27107012]; IL13 (HPRD) [PMID 9139718]; IL1R1 (BioGRID/HPRD) [PMID 7499252, 9360994, 9821957, 10373529]; IL1RAP (HPRD) [PMID 10373529]; IL20RA (IntAct/BioGRID) [PMID 28514442, 33961781].
PIK3R1 interacts with IL2RB (BioGRID/HPRD) [PMID 1713578, 7509794, 9660791, 9774657]; IL6ST (BioGRID) [PMID 10579793]; IL7R (BioGRID/HPRD) [PMID 7522165, 9233603]; ILF2 (BioGRID) [PMID 26839216]; IMMP2L (IntAct/BioGRID) [PMID 31617661]; INPP4A (HPRD) [PMID 10097090]; INPP5D (BioGRID) [PMID 9918857, 10066815, 12506011]; INPPL1 (IntAct/BioGRID) [PMID 19380743]; INSR (BIND/IntAct/DIP/BioGRID/HPRD) [PMID 1334490, 7589433, 7659087, 8567177, 8603569, 9593725 and 5 more]; IPO7 (BioGRID) [PMID 26839216]; IRS1 (IntAct/DIP/BioGRID) [PMID 1334490, 1381348, 7486683, 7499365, 7659087, 7680095 and 44 more]; IRS2 (IntAct/BioGRID) [PMID 1334461, 8910607, 8954948, 9181473, 9233603, 9334184 and 20 more]; IRS4 (IntAct/BioGRID/HPRD) [PMID 11912194, 18165436, 25036637, 33961781, 35271311]; ITGB1 (IntAct/BioGRID) [PMID 15539082, 32814053]; ITK (BioGRID) [PMID 9820515]; ITSN1 (IntAct/BioGRID) [PMID 22558309, 35914814]; JAK1 (HPRD) [PMID 9774657, 15021914]; JAK2 (IntAct/BioGRID/HPRD) [PMID 8702385, 10026141, 12706299, 16135792, 17474147]; JAK3 (HPRD) [PMID 7662955]; JMJD6 (IntAct) [PMID 24498420]; JUN (IntAct) [PMID 32814053]; KBTBD2 (BioGRID) [PMID 27708159]; KCNE3 (BioGRID) [PMID 33961781]; KCNJ2 (IntAct) [PMID 32541000]; KCNK3 (IntAct) [PMID 36012204].
PIK3R1 interacts with KHDRBS1 (BIND/BioGRID/HPRD) [PMID 8175658, 10437794, 10467411, 11604231, 11748924, 12112020 and 2 more]; KHSRP (BioGRID) [PMID 26839216]; KIF13A (IntAct) [PMID 17474147]; KIF23 (BioGRID) [PMID 26839216]; KIF5B (BioGRID) [PMID 26839216]; KIR2DL1 (IntAct) [PMID 9751747]; KIT (BIND/IntAct/BioGRID/HPRD) [PMID 1382595, 7509796, 7520444, 7537096, 9092574, 9233773 and 8 more]; KLHL18 (BioGRID) [PMID 33292627]; KRAS (IntAct/BioGRID) [PMID 23706742, 34079125]; KRT10 (IntAct) [PMID 16966610]; KRT9 (BioGRID) [PMID 16717100]; LAMP1 (IntAct/BioGRID) [PMID 29568061, 34079125]; LAMTOR1 (BioGRID) [PMID 34079125]; LAPTM4B (IntAct) [PMID 20711237]; LAT (IntAct/BioGRID/HPRD) [PMID 7544353, 9489702, 10811803, 11368773]; LCK (IntAct/BioGRID/HPRD) [PMID 7504174, 8246987, 8294442, 8397196, 34079125]; LCP2 (IntAct/BioGRID) [PMID 15388330, 15929943, 21282515]; LIG3 (IntAct) [PMID 17474147]; LNX2 (IntAct/BioGRID) [PMID 27107012]; LRPPRC (BioGRID) [PMID 26839216]; LRRK2 (IntAct/BioGRID) [PMID 29513927]; LTK (IntAct/BioGRID) [PMID 8084603, 9223670, 35384245]; LYN (IntAct/BioGRID) [PMID 32814053, 34079125]; LZTS2 (BioGRID) [PMID 29395067, 33420362]; MAL (IntAct) [PMID 22366891].
PIK3R1 interacts with MAP2K7 (IntAct) [PMID 25284480]; MAP3K11 (IntAct) [PMID 25284480]; MAP3K5 (BioGRID) [PMID 19903888]; MAP4 (IntAct) [PMID 17474147]; MAP4K1 (IntAct) [PMID 17474147]; MAPK8 (IntAct/HPRD) [PMID 7642542, 16982329, 25284480]; MAPK8IP2 (IntAct) [PMID 32814053]; MAPK9 (IntAct) [PMID 25284480]; MAPT (BioGRID) [PMID 18467332, 19681044]; MED28 (IntAct/BioGRID) [PMID 16964398]; MEPE (IntAct) [PMID 17474147]; MET (BIND/IntAct/BioGRID/HPRD) [PMID 7513258, 15735664, 24728074]; MME (HPRD) [PMID 12529960]; MOB2 (BioGRID) [PMID 32203420]; MST1R (HPRD) [PMID 8918464]; MYLK (IntAct) [PMID 17474147]; MYO16 (IntAct/BioGRID) [PMID 21946561]; MYRIP (IntAct) [PMID 17474147]; NAA10 (IntAct) [PMID 32814053]; NACA (BioGRID) [PMID 26839216]; NCK1 (BioGRID) [PMID 11418612]; NCL (BioGRID) [PMID 16571724]; NELFB (IntAct) [PMID 17474147]; NFKB1 (HPRD) [PMID 16456542]; NFKBIA (IntAct/BioGRID/HPRD) [PMID 9892650].
PIK3R1 interacts with NISCH (IntAct/BioGRID) [PMID 27173435, 32203420, 35271311]; NLGN3 (IntAct/BioGRID) [PMID 28514442]; NOLC1 (BioGRID) [PMID 26839216]; NPEPPS (BioGRID) [PMID 26839216]; NPM1 (BioGRID) [PMID 14968112, 17595318]; NR5A1 (IntAct) [PMID 17474147]; NRAS (IntAct) [PMID 23706742, 32814053]; NSUN2 (BioGRID) [PMID 26839216]; NTRK1 (IntAct/BioGRID/HPRD) [PMID 8226808, 8384556, 25921289, 35384245]; NTRK2 (IntAct/BioGRID) [PMID 12074588, 35384245]; NTRK3 (IntAct/BioGRID) [PMID 35384245]; NUMBL (IntAct) [PMID 32814053]; NUP85 (HPRD) [PMID 7592789]; NYAP1 (BioGRID) [PMID 21946561]; NYAP2 (IntAct/BioGRID) [PMID 21946561, 26496610]; OCLN (BioGRID) [PMID 34079125]; PALM2AKAP2 (IntAct) [PMID 17474147]; PASK (BioGRID) [PMID 9761740]; PBXIP1 (IntAct/DIP) [PMID 17043237]; PCBP1 (IntAct/BioGRID) [PMID 26186194, 28514442, 33961781]; PCM1 (BioGRID) [PMID 10995764, 32062451]; PDE4D (BioGRID) [PMID 10571082]; PDGFB (BioGRID) [PMID 1372091]; PDGFRA (IntAct/BioGRID) [PMID 17452978, 25241761, 26839216, 35384245]; PDGFRB (BIND/IntAct/DIP/BioGRID/HPRD) [PMID 1314164, 1330535, 7486683, 7531698, 7536927, 7678051 and 19 more].
PIK3R1 interacts with PDIA2 (IntAct) [PMID 17474147]; PEBP1 (IntAct) [PMID 17474147]; PECAM1 (BioGRID/HPRD) [PMID 9774384]; PFKP (BioGRID) [PMID 29677490]; PFN1 (HPRD) [PMID 9801792]; PHACTR2 (IntAct) [PMID 17474147]; PIK3AP1 (HPRD) [PMID 11163197]; PIK3C2B (IntAct) [PMID 17474147]; PIK3CA (IntAct/DIP/BioGRID/HPRD) [PMID 7929193, 7957566, 9113989, 9235916, 9565634, 10358772 and 28 more]; PIK3CB (IntAct/DIP/BioGRID/HPRD) [PMID 8139559, 10358930, 20713702, 21825134, 22939629, 24657164 and 9 more]; PIK3CD (IntAct/BioGRID/HPRD) [PMID 9113989, 10358772, 18641334, 21827948, 22020336, 24165795 and 4 more]; PIK3CG (BioGRID) [PMID 17595318]; PIK3R2 (IntAct/DIP/BioGRID/HPRD) [PMID 16456542, 19380743, 25253337, 26186194, 28169297, 28514442 and 4 more]; PIK3R3 (IntAct/BioGRID/HPRD) [PMID 16456542, 28514442, 33961781, 35271311]; PLCG1 (IntAct/BioGRID/HPRD) [PMID 9020117, 9489702, 35831314]; PLCG2 (IntAct/BioGRID) [PMID 17474147, 25241761]; PLEKHA4 (BioGRID) [PMID 31091453]; PLEKHG4B (BioGRID) [PMID 32203420]; PML (BioGRID) [PMID 17595318]; POLR1B (IntAct) [PMID 17474147]; PPFIA1 (BioGRID) [PMID 26839216]; PPFIA3 (IntAct) [PMID 17474147]; PPM1A (HPRD) [PMID 15016818]; PPP1R12A (BioGRID) [PMID 26839216]; PPP5C (BioGRID) [PMID 35271311].
PIK3R1 interacts with PRKACA (IntAct) [PMID 32814053]; PRMT2 (BioGRID) [PMID 26186194]; PRMT8 (BioGRID) [PMID 17925405]; PROM1 (BioGRID) [PMID 23569237]; PRPF19 (BioGRID) [PMID 26839216]; PRPF8 (BioGRID) [PMID 26839216]; PSEN1 (HPRD) [PMID 15192701]; PSEN2 (IntAct) [PMID 32814053]; PSMB5 (HPRD) [PMID 18711014]; PSMC3 (BioGRID) [PMID 26839216]; PSMC6 (BioGRID) [PMID 26839216]; PTEN (BioGRID) [PMID 20212113, 34831026]; PTGER3 (BioGRID) [PMID 26186194]; PTK2 (BioGRID/HPRD) [PMID 7537275, 10973983, 11104793, 11119718, 12554777, 19889638]; PTK2B (BioGRID/HPRD) [PMID 10797305, 15539082]; PTPA (BioGRID) [PMID 26839216]; PTPN11 (IntAct/BioGRID/HPRD) [PMID 8647120, 9361008, 9565634, 9590209, 9632795, 9660791 and 9 more]; PTPN4 (IntAct) [PMID 17474147]; PTPN6 (IntAct/BioGRID/HPRD) [PMID 9065461, 9452499, 10358772, 10488096, 11160222, 11337495]; PTPRA (BioGRID) [PMID 32062451]; PTPRK (IntAct/BioGRID) [PMID 27880917]; PTTG1 (BioGRID) [PMID 15845362]; PXK (BioGRID) [PMID 20086096]; PXN (IntAct/BioGRID) [PMID 23397142, 25241761]; RAB2A (BioGRID) [PMID 34079125].
PIK3R1 interacts with RAB35 (BioGRID) [PMID 34079125]; RAB5A (BioGRID) [PMID 15377662]; RAB7A (BioGRID) [PMID 34432599]; RAC1 (IntAct/BioGRID) [PMID 7629060, 8034624, 25284480, 26475863, 31871319, 32814053]; RAC2 (BioGRID) [PMID 31871319]; RAC3 (BioGRID) [PMID 31871319]; RACGAP1 (BioGRID) [PMID 26839216]; RACK1 (BioGRID) [PMID 11964397, 26839216]; RAF1 (BioGRID) [PMID 34017080]; RAPGEF1 (IntAct) [PMID 17474147]; RARA (BioGRID) [PMID 14968112, 17595318]; RASA1 (HPRD) [PMID 1336372, 12112020]; RASD2 (BioGRID) [PMID 22683505]; RB1 (BIND/HPRD) [PMID 12588990]; RBCK1 (HPRD) [PMID 16643902]; RET (BioGRID/HPRD) [PMID 10652352, 10995764, 32062451]; RHOA (BioGRID) [PMID 31871319]; RHOB (BioGRID) [PMID 31871319, 34079125]; RHOC (BioGRID) [PMID 31871319]; RHOD (BioGRID) [PMID 31871319]; RHOF (BioGRID) [PMID 31871319]; RHOG (BioGRID) [PMID 31871319]; RHOH (BioGRID) [PMID 31871319]; RHOJ (BioGRID) [PMID 31871319]; RHOQ (BioGRID) [PMID 31871319].
PIK3R1 interacts with RHOU (BioGRID) [PMID 31871319]; RHOV (BioGRID) [PMID 31871319]; RIPK4 (IntAct/BioGRID) [PMID 26972000]; RNASEH2B (BioGRID) [PMID 35831314]; RND1 (BioGRID) [PMID 31871319]; RND2 (BioGRID) [PMID 31871319]; RND3 (BioGRID) [PMID 31871319]; RNF144A (BioGRID) [PMID 29212245]; RNF19B (IntAct/BioGRID) [PMID 28514442, 33961781]; RNF43 (BioGRID) [PMID 35676246]; ROR1 (IntAct/BioGRID) [PMID 22439932, 35384245]; ROR2 (IntAct/BioGRID) [PMID 35384245]; RPL13 (IntAct) [PMID 17474147]; RPS6KA2 (BioGRID) [PMID 31678930]; RPS6KA3 (IntAct) [PMID 32814053]; RPS6KB1 (IntAct) [PMID 10856136, 16030287, 32814053]; RRAS (IntAct) [PMID 17474147]; RRAS2 (IntAct/BioGRID/HPRD) [PMID 11850823, 23706742]; RXRA (IntAct/BioGRID) [PMID 20541701]; SCG2 (IntAct) [PMID 17474147]; SCRIB (IntAct) [PMID 23853584]; SDC2 (IntAct) [PMID 32814053]; SDHA (BioGRID) [PMID 26839216]; SELPLG (BioGRID) [PMID 17632516]; SEPTIN2 (IntAct) [PMID 17024187].
PIK3R1 interacts with SFPQ (BioGRID) [PMID 26839216]; SH2D2A (IntAct/BioGRID) [PMID 25814554]; SH3KBP1 (IntAct/BioGRID/HPRD) [PMID 10921882, 11071869, 15476827, 17474147, 20457601, 35831314]; SHANK2 (IntAct) [PMID 17474147]; SHANK3 (IntAct) [PMID 17474147]; SHB (BIND/BioGRID/HPRD) [PMID 7537362]; SHC1 (BIND/IntAct/BioGRID/HPRD) [PMID 7537361, 8621719, 8662998, 9541596, 16135792, 16219545 and 3 more]; SHC3 (BioGRID) [PMID 22242145]; SIK2 (IntAct) [PMID 27478041]; SIRT1 (IntAct/BioGRID) [PMID 21241768]; SLC23A1 (IntAct) [PMID 17474147]; SLC24A1 (IntAct) [PMID 17474147]; SLC31A1 (BioGRID) [PMID 33961781]; SLC9A2 (HPRD) [PMID 10187839]; SMAD3 (IntAct) [PMID 32814053]; SMARCA4 (BioGRID) [PMID 26839216]; SMARCC2 (BioGRID) [PMID 26839216]; SNX17 (IntAct) [PMID 17474147]; SNX32 (IntAct/BioGRID) [PMID 28514442, 33961781]; SNX8 (IntAct) [PMID 17474147]; SNX9 (BioGRID) [PMID 17242350]; SOCS1 (IntAct/BioGRID/HPRD) [PMID 10022833, 25814554, 29991678]; SOCS6 (BioGRID/HPRD) [PMID 12052866, 16643902]; SOCS7 (HPRD) [PMID 12052866]; SOS1 (IntAct/BioGRID/HPRD) [PMID 11071869, 17474147, 25241761, 35831314].
PIK3R1 interacts with SOS2 (IntAct) [PMID 17474147]; SPEN (IntAct) [PMID 17474147]; SPP1 (IntAct) [PMID 31031754]; SQSTM1 (BioGRID) [PMID 9564850]; SRC (IntAct/DIP/BioGRID/HPRD) [PMID 7499252, 10487518, 12210743, 12393736, 16230374, 17043237 and 8 more]; SRSF1 (BioGRID) [PMID 26839216]; SSRP1 (BioGRID) [PMID 26839216]; SSTR2 (IntAct/BioGRID/HPRD) [PMID 16917505]; STAT3 (IntAct/BioGRID) [PMID 15021914, 25814554]; STUB1 (IntAct) [PMID 32814053]; STYK1 (IntAct/BioGRID) [PMID 35384245]; SUV39H2 (IntAct) [PMID 17474147]; SYK (IntAct/BioGRID/HPRD) [PMID 15536084, 15556646, 16921024]; SYN1 (BioGRID/HPRD) [PMID 10899172]; SYNJ2 (IntAct) [PMID 17474147]; SYNM (BioGRID) [PMID 17437541]; TEC (HPRD) [PMID 9178903]; TEK (HPRD) [PMID 10521483]; TGDS (IntAct) [PMID 17474147]; TGFB1 (BioGRID) [PMID 15657037]; TGFBR1 (BioGRID) [PMID 9435577, 15657037]; TGFBR2 (IntAct/BioGRID) [PMID 9435577, 15657037, 26186194, 28514442, 33961781]; TGIF1 (IntAct) [PMID 32814053]; TGOLN2 (IntAct/BioGRID) [PMID 17474147, 29568061]; THRA (IntAct/DIP) [PMID 16966610].
PIK3R1 interacts with THRB (IntAct/DIP) [PMID 16446424]; TIE1 (HPRD) [PMID 11865050]; TIRAP (IntAct) [PMID 19574958]; TLR2 (IntAct/HPRD) [PMID 15007072, 23247210]; TLR3 (IntAct/BioGRID) [PMID 15502848, 16858407]; TLR8 (BioGRID) [PMID 17868034]; TMEM17 (IntAct/BioGRID) [PMID 26638075]; TMPRSS11B (BioGRID) [PMID 34709727]; TNFRSF1A (BioGRID) [PMID 18606683]; TNIP1 (BioGRID) [PMID 17632516]; TNK2 (BioGRID) [PMID 35429500]; TNS4 (IntAct/BioGRID) [PMID 25814554]; TOM1 (IntAct) [PMID 32814053]; TOM1L1 (HPRD) [PMID 11711534]; TOR1A (IntAct) [PMID 32814053]; TPSAB1 (IntAct) [PMID 17474147]; TPSB2 (IntAct) [PMID 17474147]; TPX2 (IntAct/BioGRID) [PMID 17474147, 32203420]; TRAT1 (HPRD) [PMID 9687533, 10723796]; TRIM25 (IntAct/BioGRID) [PMID 22810585, 23853584, 28169297, 35871160]; TRIM66 (BioGRID) [PMID 31753913]; TRIM72 (BioGRID) [PMID 36337049]; TSHR (BioGRID/HPRD) [PMID 11588145, 12668683, 15062572]; TTR (IntAct/BioGRID) [PMID 18624398, 32814053]; TUB (HPRD) [PMID 10455176].
PIK3R1 interacts with TUBA1B (BioGRID) [PMID 7592789]; TUBG1 (HPRD) [PMID 7592789]; TULP4 (IntAct) [PMID 17474147]; TXK (IntAct/BioGRID) [PMID 32296183]; TYK2 (HPRD) [PMID 10995743]; TYRO3 (BioGRID/HPRD) [PMID 10627473]; UBC (BioGRID) [PMID 26839216]; UBE2G2 (IntAct) [PMID 32814053]; UBR5 (BioGRID) [PMID 26839216]; UGGT1 (BioGRID) [PMID 26839216]; UQCRC2 (BioGRID) [PMID 26839216]; VAV1 (IntAct/BioGRID/HPRD) [PMID 7528218, 9162069, 9489702, 9891995, 15536084, 17050525]; VAV3 (IntAct/HPRD) [PMID 11094073, 16982329]; VDAC2 (BioGRID) [PMID 26839216]; VIRMA (BioGRID) [PMID 29507755]; VPS13A (IntAct) [PMID 17474147]; VPS29 (IntAct) [PMID 32814053]; VSIG4 (IntAct/BioGRID) [PMID 26186194, 28514442, 33961781]; WAS (BioGRID) [PMID 8805332, 17242350]; WASF1 (IntAct) [PMID 21946561]; WASF3 (HPRD) [PMID 15826941]; WBP11 (HPRD) [PMID 11375989]; WDHD1 (BioGRID) [PMID 26839216]; WDR26 (BioGRID) [PMID 26895380]; WDR6 (IntAct/BioGRID) [PMID 32203420, 35271311].
PIK3R1 interacts with WFS1 (IntAct) [PMID 32814053]; XBP1 (BioGRID) [PMID 35871160]; YBX1 (BioGRID) [PMID 26839216]; YES1 (BioGRID) [PMID 7499252]; YWHAE (BioGRID) [PMID 26839216]; YWHAG (IntAct/BioGRID/HPRD) [PMID 15324660, 17353931]; YWHAZ (IntAct/BioGRID) [PMID 10887121, 26839216, 35271311]; ZAP70 (BioGRID) [PMID 15536084]; ZC4H2 (IntAct) [PMID 17474147]; ZDHHC17 (IntAct/BioGRID) [PMID 24705354].
PIK3R1 is in a complex with ARAF (CORUM) [PMID 10967104]; BCAR1 (CORUM) [PMID 11071869, 15020686]; CBL (CORUM) [PMID 9489702, 11071869]; CD19 (CORUM) [PMID 7528218]; CRK (CORUM) [PMID 11071869]; EPHA1 (CORUM) [PMID 17634955]; ESR1 (CORUM) [PMID 15020686]; GRB2 (CORUM) [PMID 9489702, 11071869]; INSR (CORUM) [PMID 11604231, 11897402, 17097148]; IRS1 (CORUM) [PMID 11604231, 11897402, 16621671, 17097148]; KHDRBS1 (CORUM) [PMID 11604231]; LAT (CORUM) [PMID 9489702]; LCK (CORUM) [PMID 14583609, 17634955]; LCP2 (CORUM) [PMID 9489702]; NOTCH1 (CORUM) [PMID 14583609]; PDGFRA (CORUM) [PMID 8943348, 10372961]; PIK3CA (IntAct/CORUM) [PMID 10372961, 10508235, 11114738, 13678960, 14681455, 15689573 and 7 more]; PIK3CB (IntAct) [PMID 10372961, 10508235, 11114738, 13678960, 14681455, 15689573 and 7 more]; PIK3CD (IntAct) [PMID 10372961, 10508235, 11114738, 13678960, 14681455, 15689573 and 6 more]; PLCG1 (CORUM) [PMID 8943348, 9489702]; PTK2B (CORUM) [PMID 17634955]; PTPN11 (CORUM) [PMID 8943348]; SH3KBP1 (CORUM) [PMID 11071869]; SOS1 (CORUM) [PMID 9489702, 11071869]; SRC (CORUM) [PMID 15020686].
PIK3R1 is in a complex with VAV1 (CORUM) [PMID 7528218, 9489702].